vascular endothelial growth factor receptor 1 binding
Mus musculus, Gene Ontology annotations

Binding to a vascular endothelial growth factor receptor 1.

Identifier: GO:0043183
Synonyms: Flt-1 binding; VEGF receptor 1 binding; VEGFR 1 binding
Parent terms: is a vascular endothelial growth factor receptor binding
Aspect: molecular function
Evidence codes: IDA direct assay; IEA electronic annotation; IPI physical interaction; ISO sequence orthology; ISS sequence or structural similarity

Genes annotated directly (3):
- Cadm4 (cell adhesion molecule 4): enables, IPI with Flt1 PMID:25893857
- Vegfa (vascular endothelial growth factor A): enables, IDA PMID:17626017; ISS; IEA; ISO
- Vegfb (vascular endothelial growth factor B): enables, ISO
